CEFUROXIME AXETIL
Homo sapiens, DGIdb

Targets (4):
- ABCC2 (ATP binding cassette subfamily C member 2): DTC
- ABCC3 (ATP binding cassette subfamily C member 3): DTC
- ABCC4 (ATP binding cassette subfamily C member 4 (PEL blood group)): DTC
- NR1I2 (nuclear receptor subfamily 1 group I member 2): PharmGKB
